Gene set: HSC-1
Species: Homo sapiens
Database: Enrichr library DepMap CRISPR GeneDependency CellLines 2023
Set type: genes whose CRISPR knockout reduces the fitness of a cancer cell line
Resource: https://depmap.org/

Genes (402):
AARS2, ABHD11, ABHD17A, ACAD9, ADAT3, AIFM1, ALG5, ANKRD49, AQP7, ARHGEF7, ARID4B, ARPP19, ASCC3, ATP5ME, ATP5PO, ATP6V0E1, ATXN10, AURKAIP1, BARD1, BBLN, BCS1L, BRAP, BRAT1, BRCA1, BRD7,
BRI3, BTAF1, C18ORF21, C1QBP, CA5A, CACNA1G, CACNB3, CALM1, CAND1, CASC3, CCDC51, CCDC6, CCNC, CD2BP2, CDK6, CEP131, CEP43, CHD8, CHMP1A, CIRSR, CIT, CLDN19, CLPP, CLPX, CLUH,
CNOT7, CNOT9, COA5, COA6, COA7, COG2, COG4, COG7, COIL, COX10, COX11, COX4I1, COX5B, CRAMP1, CRK, CTNNA1, CTNND1, CUL2, CXXC1, CYB5B, CYC1, DCAF15, DDN, DDX19A, DDX28,
DERL2, DHX30, DICER1, DLST, DNAJA1, DNAJB6, DPH1, DPM1, DPM3, DPY30, DRAP1, EAF1, EARS2, EEFSEC, EFR3A, EIF3K, EIF3L, EIF5AL1, ELOF1, ENO1, EPC2, EPOP, ERAL1, ERBB3, ERCC4,
ERCC6L, EXOC2, EXOC4, EXOC8, FADD, FANCA, FANCM, FARS2, FBXO11, FEM1A, FGFR1OP2, FIS1, FKBP9, FOSL1, FOXK1, FRG2C, GAB1, GADD45GIP1, GATB, GCSH, GET1, GET4, GFM1, GFM2, GGTLC1,
GJA3, GLRX5, GPI, GRHL2, GTF2I, GTF3C6, GUCA2A, H1-7, H2AC8, HAP1, HAPLN2, HARS2, HAX1, HNRNPA1, HNRNPA1L2, HNRNPF, HSD17B10, HSD17B12, HSF1, HSP90AB1, ICE2, IDH3A, ILK, INPP5K, ITGA3,
ITGB1, JAZF1, JMJD6, JUNB, KATNB1, KCTD10, KCTD5, KDM8, KIF14, KLF5, KLHL11, KMT2D, KNTC1, KRTCAP2, LANCL2, LARP4, LARS2, LEMD2, LENG8, LGALS9B, LIN54, LLPH, LRRC57, LSM14A, MAEA,
MAPK1, MARK2, MCMBP, MED19, MED24, MEMO1, METTL1, METTL17, MIMS1, MIOS, MIPEP, MIX23, MRE11, MRM2, MRM3, MRPL1, MRPL11, MRPL12, MRPL13, MRPL14, MRPL15, MRPL16, MRPL17, MRPL18, MRPL19,
MRPL2, MRPL23, MRPL24, MRPL28, MRPL3, MRPL40, MRPL44, MRPL46, MRPL48, MRPL50, MRPL51, MRPL58, MRPS18B, MRPS18C, MRPS25, MRPS26, MRPS27, MRPS28, MRPS35, MRPS6, MRPS7, MRPS9, MT2A, MTERF4, MTIF2,
MTRF1L, MXRA7, MYBL2, NAA30, NARS2, NASP, NCKAP1, NDUFS2, NFATC2IP, NFE2L3, NFYA, NME2, NME6, NOA1, NR2C2AP, NRARP, NSMCE1, NSMCE2, NSUN4, NUP35, NUPR2, NUTM2A, OLFML3, OR10C1, OR1E2,
OST4, OTUD5, PABIR1, PALB2, PARS2, PCNX3, PDCD5, PDCL3, PFDN4, PHKG1, PIK3CA, PITRM1, PMM2, POLG2, POLR1G, POLR2M, POM121, PPA2, PPIH, PPP1R1A, PRAMEF18, PRDM10, PRORP, PRPF39, PSMD9,
PSTK, PTBP1, PTCD1, PTK2, PYM1, QRSL1, RAB6A, RAB7A, RABIF, RANBP1, RANBP9, RARS2, RBBP7, RBM10, RBM33, RBSN, RCC1L, RELA, RHBDF1, RHPN1, RIF1, RMND5A, RNH1, RPL41, RPP25L,
RPUSD4, RRAGA, RRAGC, RSRC2, S100A11, SAMD4B, SAP130, SCNM1, SCRN2, SEC62, SEPHS2, SEPSECS, SETD2, SHISAL2A, SLC25A26, SLC25A28, SLC25A38, SLC25A46, SLC2A1, SLC33A1, SLC35B2, SLC39A10, SLX9, SMCHD1, SNAI2,
SNRNP48, SNRPA, SOS1, SPATA31A7, SPECC1L, SPNS1, SRRM2, SSBP1, SSBP3, SSR2, SSR4, STAMBP, STARD7, STRIP1, STT3A, STX4, SUMF2, SURF4, SUZ12, TADA2A, TAF1D, TAMALIN, TBL1XR1, TEFM, TEN1,
TENT4A, TGFBRAP1, THAP12, TMEM230, TMEM41B, TMSB10, TNNT2, TOR2A, TP63, TPRKB, TRAF2, TRAPPC2L, TRIM9, TRIP13, TRNAU1AP, TRUB2, TSEN34, TUBB4B, TWF1, TWNK, TXN2, TXNRD1, UBE2H, UBE2S, UBIAD1,
UBR5, UGP2, UNC50, UQCC1, UQCC3, UQCR10, UQCRB, UQCRQ, USE1, VMA21, VOPP1, VPS45, VPS52, VPS53, VPS54, VPS8, WDR26, WDR4, WDR48, WDR73, XRCC2, YEATS2, ZC3H13, ZC3H3, ZFC3H1,
ZNF236, ZNF593
